Organism: Homo sapiens
Source: Harmonizome dataset GeneRIF Biological Term Annotations
Set type: biological term
Association: gene-biological term associations from literature-supported statements describing functions of genes
Measurement: association by literature curation

Genes (10):
C3 CD36 FFAR1 GCG GH1 IGF1 IL6 INS NUCB2 PTGS2

Gene list: nefa
